GO term: GMP reductase activity
Species: Escherichia coli K-12
Database: Gene Ontology annotations
Description: Catalysis of the reaction: IMP + NADP+ + NH4 = GMP + 2 H+ + NADPH.
Identifier: GO:0003920
Parent terms: is a oxidoreductase activity, acting on other nitrogenous compounds as donors, with NAD or NADP as acceptor
Aspect: molecular function
Evidence codes: IDA direct assay; IEA electronic annotation

Genes annotated directly (1):
- guaC (GMP reductase): enables, IDA PMID:21298178; IEA
